Disease: STAG1-related intellectual disability-facial dysmorphism-gastroesophageal reflux syndrome
Species: Homo sapiens
Database: Orphanet rare diseases and associated genes
Description: A rare genetic multiple congenital anomalies/dysmorphic syndrome characterized by global developmental delay, variable degrees of intellectual disability, and facial dysmorphism (including high nasal bridge, deep-set eyes, and wide mouth), often associated with feeding difficulties and/or gastroesophageal reflux. Additional reported manifestations are seizures, hypotonia, autistic features, and joint laxity. Brain imaging may show non-specific features (such as cerebral atrophy).
Identifier: ORPHA:502434
Parent terms: is a Multiple congenital anomalies/dysmorphic syndrome-intellectual disability; is a Genetic multiple congenital anomalies/dysmorphic syndrome-intellectual disability

Associated genes (1):
- STAG1 (STAG1 cohesin complex component): disease-causing germline mutation(s), PMID:28119487
